# hsa-miR-181a

Organism: Homo sapiens
Source: Harmonizome dataset TargetScan Predicted Conserved microRNA Targets
Set type: microRNA
Association: target gene-microRNA associations predicted using conserved miRNA seed sequences
Measurement: association by computational motif search

Genes (1180):
CHMP1B, TMEM165, MARK1, SLC25A37, HMBS, NR6A1, ITSN1, RPS6KB1, HOXD1, APOO, CDON, IPO8, AFG3L2, PPIP5K2, MED8, FLT1, PALS1, ETV6, ZFP82, ZFP36L1, HSP90B1, MUC22, ZNF699, NUDT12, YLPM1,
YTHDC2, ATM, C2orf69, PROX1, RALGAPB, TNFRSF11B, RLF, NKAIN2, BLOC1S6, ADARB1, VHL, CBX4, DNAJC13, KLHL2, TNF, PRDM4, NEK7, ZFP62, ST8SIA4, ZNF568, TXNDC15, LMBRD2, POLQ, BHLHE40, GPR137C,
CPNE2, LYRM1, SRSF7, KLF15, E2F5, SLC4A10, SIN3B, HCN1, ZNF571, IL2, GSE1, NLN, PDCD6IP, SYNPR, OTUD4, PHACTR4, NCOA2, IPMK, TRAK1, TMEM131, BRWD1, FHDC1, ZNF781, CNKSR3, HEMGN,
BAG4, KANK1, AP1S3, OTOGL, KLHL29, TRIM71, GAD2, DNAJA4, MYO1E, ZFP36L2, ADAMTSL1, PRTG, PNISR, OSBPL3, TMF1, PPARA, SIK3, RBBP7, TENT4B, LRBA, HOXC8, PRKCD, PI4K2B, TBC1D24, RAB27B,
CDYL, ZFP14, ZNF136, LRRC32, NPEPPS, ACAP2, CLASP1, ZNF562, TXNDC12, RNF34, TBC1D4, PARM1, KMT2A, SPRY4, SERPINE1, FGD4, TOM1L1, S1PR1, C2CD5, CLVS1, SEMA4G, ZNF527, CAMKK1, ADCY1, SLA,
TRIM2, CBX7, SAMHD1, EXOSC3, CBFA2T3, CCNK, ABI3BP, TNS1, CBLB, PAX9, FAM3C, CCL8, ZNF800, CPT1A, EPC2, ZBTB43, PPFIA1, DHX57, ADAMTS5, ZNF780A, EIF4A2, FIGN, INO80D, ESM1, SH2B3,
USP42, LNPK, UNC5A, EPB41L3, SIPA1L2, TADA2B, KIAA1549L, BRD1, TIMP3, PUM1, SLC35E1, TMEM87B, BMP3, SEC24C, FNBP4, MIER3, BAZ2B, CAPRIN2, CAPRIN1, METAP1, ANO1, HEY2, RNF144B, BEND3, RNF125,
MIDEAS, FHIP1B, PHLDA1, BAIAP2, PITPNB, ACVR2B, USP33, SLC7A6OS, PPP1R12B, TOGARAM1, EN2, GCC2, MCC, RFTN2, TGFBRAP1, ARHGEF3, CCNT2, RNMT, MTMR10, GPSM1, DDX3X, USP47, SLC2A3, BTBD3, HOXA11,
EVI2A, TRNP1, KCNA1, KATNBL1, PLCL2, PAWR, GRK2, RORA, SLC7A2, RAD21, IGF2BP2, NWD2, MPP7, CDC73, TTC39B, LCLAT1, JAZF1, PHTF2, MVB12B, C3orf62, HOXA1, TCERG1, PDXDC1, PTPN9, CTDSPL,
ZNF563, DERL1, LGALSL, ZFAND6, TNS3, SIRT1, COL16A1, UBP1, RNF13, ADGRB3, TBC1D1, SSX2IP, BCL2L11, SCN9A, TMEM64, MKRN1, KLF6, SYNC, ZMYND11, IGSF11, PPP1R3B, SLC19A2, GPD2, MAP2K1, NOVA1,
TSC22D2, SPECC1L, RSPO2, LMO3, SLC26A4, WDR82, LOX, DDIT4, EED, HS3ST3A1, TBPL1, LIN28A, KCNH1, CDC14B, ADAMTS18, GRM5, PBX3, LEMD3, PPP2R3A, TGFBR1, SLC16A6, G3BP2, MECP2, ZNF439, CLIP1,
ING5, SRPK2, MED26, NPTXR, RBM26, CYP26B1, ANKRD33B, SCD, RNF145, DCAF16, STC2, GSKIP, MBLAC2, RLIG1, CD4, ENPP1, ZNF594, ZIC3, CNOT1, PDPK1, GATA6, ACSL1, GOT2, MTF2, SUDS3,
FAM13B, ITGA3, LIF, CLMN, TMEM94, IL1A, ABTB2, SOWAHA, FBXO34, ZNF654, CDH8, PIK3C2A, CARD11, SMCO1, ANKRD44, RASSF1, GPD1L, OSBPL8, LMO1, TCF7L2, KALRN, AKAP7, CCNG1, SOCS4, TNPO1,
DIP2B, PDAP1, USF3, DORIP1, UBE3C, AFTPH, UBE2B, ZNF345, RPS6KA3, PLEKHJ1, ZNF814, TBL1XR1, CREBRF, ZIC2, ZDHHC3, HS6ST1, DCLK1, POM121, GRB10, PLAU, ANKRD13C, SLITRK1, MTURN, TRARG1, CD69,
MFSD6, BIRC6, PKP2, MADD, SLC26A9, POM121C, HECA, SLC18B1, CNTN4, CDC42BPA, PLEKHA3, NR1D2, LPCAT1, USP9Y, ADARB2, MAMDC2, ARNT2, KCNH8, WDR20, SPP1, SFMBT1, C6orf62, PKNOX2, DEPTOR, MOSPD1,
LRRN1, PAM, PTGR2, AKIRIN1, RAP1B, RECK, PDGFRA, CCNJ, INPP5E, MAGOHB, MB21D2, LARP4, MBTPS2, GABRA1, AAK1, ELAVL4, TGIF2, IQCJ-SCHIP1, SCHIP1, PCSK1, JCAD, DNAJC21, XIAP, PTBP2, SLC66A2,
XPO7, TUSC3, ZNF468, PPP3R1, DNAJC3, RABGEF1, YWHAG, NIPBL, KRAS, APBA1, PDE5A, BRAP, RAB3IP, ARSJ, DOCK4, ATXN7, CNTNAP2, ACVR1C, ZNF780B, SLF2, CDKL2, ENTPD6, CSNK1G1, CRISPLD1, FBXO41,
INO80, MME, HMGB2, GLIS3, ATP1B1, PCDHB6, ATP11C, DMXL2, SLC12A5, FHIP1A, CEP135, DPY19L2, PHACTR2, DOCK7, PBX1, GID4, E2F7, PLEK, ARL5A, CUL5, ATP2B1, TMEM196, ZC3H6, CTTNBP2NL, SMAD7,
GREM1, IRS2, HAUS3, PGAP1, ARHGEF7, RYR3, ZNF280D, HCN2, SEMA3B, TBC1D9, ZNF449, CALM1, ABI1, KCNA4, CBLL1, RBM25, MAP3K10, GPBP1, NAALADL2, SPIRE1, NFATC2IP, WDFY3, NEURL1B, DAZAP2, GALNT16,
TXK, SUSD6, RASSF10, MYBL1, SRSF5, LRP12, PRKCE, MIGA2, RNF182, ADAM11, ZNF33B, CAMTA2, PALM2AKAP2, VAX1, MBOAT2, IPPK, SECISBP2, WHAMM, CHD9, TNFAIP1, MEF2A, MTMR9, CREBZF, FOXK1, CARM1,
SLC25A4, PRRC2C, C1GALT1, SLC7A11, MAPK1, NIPAL4, TMEM132D, PAFAH1B1, RALA, MEST, ATP2A2, DPYSL2, STC1, LBR, LCORL, ZSWIM1, ATP2B3, MEGF10, BCLAF1, NOTCH2, CA5B, EPHA5, FAM135A, CDH13, UBR2,
GRM1, RALGAPA2, DENND5B, KREMEN1, SEMA3C, ZNF83, KLHL42, STK10, KCNMA1, ZNF704, TBCEL, NFAT5, IQSEC2, EN1, MLF1, RASSF8, PACS2, CD163, ADO, GOLGA1, EIF2AK1, RAB11A, PRKN, CDS2, MKLN1,
ANAPC16, CCN1, THBS4, ARL1, TMEM178B, SFRP4, CSNK1G3, B4GALT1, DYRK2, SLC10A7, ETNK1, CLCC1, KPNB1, ECT2L, ERI1, CALCR, METAP2, COMMD6, DUSP5, PHOX2B, RIN2, HS6ST3, COPS2, FBXO45, NSG1,
HEPHL1, ZBTB34, WSB1, KMT2C, HEXIM1, ZNF200, AKAP6, CCDC92, ILF3, SLC38A2, MYCBP2, TUBB, TMEM132B, MBOAT1, ZFP30, FNDC3A, ZBTB33, BACH2, TMEM9B, GLS, SLC9A6, LIN28B, TMEM47, SFR1, KIF3B,
CAMK2G, YTHDF2, PRIMA1, GALK2, NOL8, RNF41, SETX, TOR1AIP2, TAF9B, KCNQ5, UBN2, CHIC1, ACVR2A, SF1, ACAN, WNK1, ATP8A1, DCBLD2, TOX, ADCY9, NUCKS1, PABIR2, MAPT, PEAK1, RP2,
MNX1, GRM7, PRDM1, FBXL17, GRIA2, PJA2, AFAP1, DUSP10, ZCCHC3, SOX6, PAPOLG, AP1AR, KBTBD7, TNP1, FOXP1, DEK, PIAS3, C6orf89, ATMIN, RCOR1, FAM171A1, ATP2B2, CNR1, TRAK2, SEL1L,
KLHL3, GNG2, RORB, TMX3, SIX2, GAS7, MIP, BMPR2, DIP2C, NPTN, PRKG1, TRPM3, CECR2, TENT5C, PTPRE, PCDHAC2, PCDHAC1, USP15, PCDHA10, PCDHA11, PCDHA12, PCDHA13, HYOU1, QKI, NCALD,
PCDHA2, PCDHA3, PCDHA1, PCDHA6, PCDHA7, PCDHA4, PCDHA5, PCDHA8, PCDHA9, CDX2, HSPA5, CCP110, EGR2, EMX2, POC1B-GALNT4, GALNT4, NAB1, EPHA4, PIK3R3, LGI2, YY1, TMEM71, EMSY, AHNAK, USP6NL,
TMCC1, KPNA4, DLG2, BLTP3A, DNAJB1, GRIK2, EPS15, NRXN1, CAMSAP2, UBE2W, PRICKLE2, LRRC8D, DNAJC5, MTMR12, SEPTIN11, MAP1B, GDPD1, MAP3K2, ATXN3, TMEM151B, RAD23B, ARID2, DDX3Y, THBS2, CALR,
JARID2, STIM2, RBAK, FOS, KLF3, SNN, SPAG9, TSGA10, SLC6A2, SEPTIN3, TANC2, ZZZ3, TBL1X, CNOT2, NLK, CD2AP, CNKSR2, CBFA2T2, SS18L1, ANXA11, MEX3B, RUNX1, XRN1, MINAR1, GPCPD1,
ZNF655, LMTK2, CREB1, ATP8B1, WSB2, PLAG1, PLPP3, ZDHHC7, RPS6KC1, SRGAP1, IMPG2, GRID1, PANK3, VCAN, GDI1, ANP32A, SHOC2, GOLM2, FAM234B, STAU1, PODXL, ITGA6, CAMSAP1, H3-3B, TRRAP,
HOXB8, MTCL1, GNAO1, SRF, USP8, UBE2J1, RAB3IL1, CHD1, YWHAZ, TTC39A, ZNF664, PAK5, CUL3, AP1G1, APLP2, APH1B, FKBP1A, ZNF652, ITGB8, KLHL5, TM9SF4, TM9SF3, PDE10A, CYLD, MBNL1,
PTEN, CPEB4, ZFHX4, TEAD1, YTHDC1, SIX4, ELAVL2, JADE2, NMT2, AGO4, IGF2BP3, PNRC2, GLCCI1, SOX5, MAP1A, YWHAB, LRRK2, MTX3, ADM, PKNOX1, ARF3, RAI1, KCNK10, SMCO4, NBEA,
DLGAP2, SAMD4A, ERF, OGT, ADAMTS19, C8orf44-SGK3, AGFG1, SGK3, BAZ2A, ACER3, LMX1A, TARDBP, CHD7, ZNF697, CUL4A, MBNL2, PLPPR4, SRGAP2, PDIK1L, ANKFY1, ZKSCAN1, DMTN, CDC27, GIGYF1, SEZ6L,
FBXO11, RAPGEF2, MAB21L2, TBC1D14, LHFPL3, INPP5A, SLC25A25, ZFAND5, ROBO2, ST8SIA3, TAB3, SOS1, RBM22, GAL3ST3, MOGS, PHKA1, KRABD4, CHMP3, BCL9, NMT1, TTBK1, NAP1L5, TBC1D2B, TAFA2, GNB4,
MINK1, TGFBR2, RNF103-CHMP3, SHC3, CDK8, MCUR1, ATG7, EGR1, CSRNP3, TRERF1, ELN, DDX5, MAP3K3, USP13, ZBTB4, PPM1B, MOSPD2, PPP6C, PSAP, FUZ, LRRFIP1, SLIT1, RNF8, SACM1L, SOCS3,
DPP6, SMAD2, KIAA1549, IPO5, AFF1, SENP1, CCDC85A, SLAIN2, SAMTOR, MED12L, PEG3, ERLIN2, GPR26, EPB41, NR3C1, SAMD12, PICALM, EEIG1, GRK3, MAEA, MYNN, RNF2, RNF43, POLA1, ATG2B,
L1CAM, SLC9A8, RAN, ARHGEF37, LRP4, UBL3, LIMS1, ARRDC3, SELENOI, BMF, CCDC117, PPP2R5E, WSCD2, PAK4, GCNT2, CLUH, TLL1, FAM222B, CPD, KCNJ10, NR4A3, PCGF2, ATP8B2, SGTB, EML1,
LNX2, ADAMTS1, RASL10B, GAPVD1, PGRMC2, HS2ST1, SLC35F1, NRP1, CCDC184, PROSER1, NDRG2, NKX3-2, RGMA, LTN1, FMR1, ZCCHC14, ONECUT2, EPN2, CREBL2, RANBP3, MCL1, UNKL, ARL3, PDCD4, FAM120C,
TRPM7, GRIK3, MMP14, LYPLA2, CRIM1, NOL4, BICDL1, SEMA4C, VGLL4, FRYL, NUS1, AK3, ETS1, ATF7, ARF6, EPB41L4B, BPTF, MAP3K9, CYRIA, NMNAT2, NAA15, RBM47, SYT3, ENOX2, NUFIP2,
EYA3, MSI1, MEGF9, ENAH, PKDCC, TRIM3, VANGL1, FBXO33, PAG1, ZNF292, GFPT1, HLF, EDAR, YTHDF3, CBX5, CEBPA, PAFAH1B2, IGDCC3, KITLG, NSD2, HAND2, MAPK1IP1L, PHF2, STRN, FGFR3,
LAMC1, YOD1, TAOK1, TRANK1, FAR1, MYH10, DIP2A, DCP2, ZNF470, KPNA1, TLK2, ZNF236, ATXN1, WDR37, ASIC1, ELAPOR2, SPTY2D1, MARCKS, QSER1, HIC2, ESR1, SASH1, RMND5A, OTULIN, MSL2,
ARFGEF3, CTNND1, LUZP1, ZNF618, DNAL1, FIGNL2, RAB8B, DCP1A, LCOR, NEO1, PI4K2A, UNC80, USP9X, RIMKLB, SLITRK4, PPP1CB, NFIB, HECW2, CACNA2D2, LPP, CTIF, FAM216B, GABRA4, ZEB2, MYCBP,
MBD2, SERTAD2, HAPLN1, GLI2, KCMF1, CCDC6, MAP4K4, NEXMIF, MOB3B, MKNK2, DGCR2, CCDC141, SEMA4F, BCL2, SH3GLB1, HIPK2, FRS2, BCR, RPS6KA6, RAB3GAP2, MGA, ANKRD50, OTUB2, DTNA, ZBTB21,
RALBP1, RIMKLA, ERG, MTPN, KCNN3, TMEM135, MID2, LIMCH1, SLC25A53, RTKN2, PAN3, BNC2, PHIP, LPCAT2, SLC7A1, THRB, CELSR3, NUDT21, RRP15, HYCC2, LRP6, KCTD10, PGR, LIN7C, ERMN,
PURB, COL5A1, PHLPP2, YIPF6, CXADR, PTBP3, LPGAT1, RASSF2, NR2C2, TGFBR3, ZNF280B, MEX3A, RASAL2, NAA50, TRDMT1, TULP4, GATC, KIF1C, PPP1R2, SHE, TUB, EGR3, TMED5, RAB11FIP2, POU2F1,
SLC25A36, GXYLT1, RLIM, SRCIN1, PHC3, ANKRD12, PTGR3, RNF169, ATP11A, HTT, PLCXD3, KDM5A, SBNO1, RUBCN, PIP4K2B, MFAP3L, TNRC6B, NEGR1, ANK1, SCAI, ZBTB41, CASP10, KIF1B, CNOT6L, PRLR,
ZNF81, ABL2, TMEM127, CPSF6, MTF1

Link: http://www.targetscan.org/cgi-bin/targetscan/vert_70/targetscan.cgi?mirg=hsa-miR-181a
